Hyperlipoproteinemia Type II
Homo sapiens, Rat Genome Database disease ontology annotations

A group of familial disorders characterized by elevated circulating cholesterol contained in either LOW-DENSITY LIPOPROTEINS alone or also in VERY-LOW-DENSITY LIPOPROTEINS (pre-beta lipoproteins).

Identifier: DOID:9005519
Synonyms: Autosomal Dominant Hypercholesterolemia; autosomal dominant hypercholesterolemias; Essential Hypercholesterolemia; Essential Hypercholesterolemias; Familial Combined Hyperlipoproteinemia; Familial Combined Hyperlipoproteinemias
Parent terms: is a Hyperlipoproteinemias
Child terms with annotated genes: familial hypercholesterolemia (62); Familial Hyperbeta- and Prebetalipoproteinemia (1); Hyperapobetalipoproteinemia (2)
Evidence codes: EXP inferred from experiment; IAGP association of genotype and phenotype; IDA direct assay; IEA electronic annotation; IEP expression pattern; TAS traceable author statement

Genes annotated directly (24):
- ABCA1 (ATP binding cassette subfamily A member 1): EXP from CTD PMID:16030523; IAGP from ClinVar PMID:19743957
- ADRB2 (adrenoceptor beta 2): IAGP PMID:17020471
- AMPD1 (adenosine monophosphate deaminase 1): IAGP from ClinVar PMID:25741868
- APOA1 (apolipoprotein A1): IAGP PMID:9699897
- APOA2 (apolipoprotein A2): EXP from CTD PMID:12522687
- APOA4 (apolipoprotein A4): EXP from CTD PMID:16030523
- APOB (apolipoprotein B): EXP from CTD PMID:10952765; IAGP from ClinVar; IAGP from OMIM; 39 more
- APOB3'MAR: IAGP from ClinVar PMID:19602640; IAGP from ClinVar PMID:25741868
- APOC3 (apolipoprotein C3): EXP from CTD PMID:16030523
- APOE (apolipoprotein E): EXP from CTD PMID:16030523
- CETP (cholesteryl ester transfer protein): EXP from CTD PMID:16030523
- GHR (growth hormone receptor): IAGP from ClinVar PMID:11502828; IAGP from ClinVar PMID:1284474; IAGP from ClinVar PMID:1999489
- HMGCR (3-hydroxy-3-methylglutaryl-CoA reductase): EXP from CTD PMID:12477733
- LDLR (low density lipoprotein receptor): EXP from CTD PMID:10952765; IAGP from ClinVar; IAGP from ClinVar PMID:1000167; 50 more
- LDLR-AS1 (LDLR antisense RNA 1): IAGP from ClinVar PMID:11472756; IAGP from ClinVar PMID:12436241; IAGP from ClinVar PMID:14974088; 1 more
- LDLRAP1 (low density lipoprotein receptor adaptor protein 1): TAS PMID:17380167
- LIPC (lipase C, hepatic type): EXP from CTD PMID:16030523
- LOC106560211: IAGP from ClinVar PMID:25741868; IAGP from ClinVar PMID:28492532
- LPL (lipoprotein lipase): EXP from CTD PMID:16030523
- MMP9 (matrix metallopeptidase 9): IEP PMID:16280123
- MTTP (microsomal triglyceride transfer protein): IDA PMID:17215532
- PCSK9 (proprotein convertase subtilisin/kexin type 9): IAGP PMID:12730697; IAGP from ClinVar PMID:14727179; IAGP PMID:14727179; 10 more | severity, IAGP PMID:15772090
- PON1 (paraoxonase 1): EXP from CTD PMID:16030523
- PON2 (paraoxonase 2): EXP from CTD PMID:16030523

Further genes annotated to more specific terms (51):
- ABCA5 (ATP binding cassette subfamily A member 5)
- ABCA8 (ATP binding cassette subfamily A member 8)
- AGK (acylglycerol kinase)
- AGMO (alkylglycerol monooxygenase)
- AGPAT5 (1-acylglycerol-3-phosphate O-acyltransferase 5)
- ATP8A1 (ATPase phospholipid transporting 8A1)
- BPNT1 (3'(2'), 5'-bisphosphate nucleotidase 1)
- CCKBR (cholecystokinin B receptor)
- DGKG (diacylglycerol kinase gamma)
- DGKH (diacylglycerol kinase eta)
- EPHX2 (epoxide hydrolase 2)
- ESCO2 (establishment of sister chromatid cohesion N-acetyltransferase 2)
- FFAR1 (free fatty acid receptor 1)
- FNTA (farnesyltransferase, CAAX box, subunit alpha)
- GK (glycerol kinase)
- GPD1 (glycerol-3-phosphate dehydrogenase 1)
- HACL1 (2-hydroxyacyl-CoA lyase 1)
- INPP4B (inositol polyphosphate-4-phosphatase type II B)
- INPP5F (inositol polyphosphate-5-phosphatase F)
- LACTB (lactamase beta)
- LOC129929773
- MBTPS2 (membrane bound transcription factor peptidase, site 2)
- MEFV (MEFV innate immunity regulator, pyrin)
- MIB1 (MIB E3 ubiquitin protein ligase 1)
- NAPEPLD (N-acyl phosphatidylethanolamine phospholipase D)
- OCRL (OCRL inositol polyphosphate-5-phosphatase)
- OLR1 (oxidized low density lipoprotein receptor 1)
- OXSM (3-oxoacyl-ACP synthase, mitochondrial)
- PIBF1 (progesterone immunomodulatory binding factor 1)
- PIK3C2G (phosphatidylinositol-4-phosphate 3-kinase catalytic subunit type 2 gamma)
- PIKFYVE (phosphoinositide kinase, FYVE-type zinc finger containing)
- PIP5K1B (phosphatidylinositol-4-phosphate 5-kinase type 1 beta)
- PLA1A (phospholipase A1 member A)
- PLCB4 (phospholipase C beta 4)
- PLEKHA3 (pleckstrin homology domain containing A3)
- PLEKHA5 (pleckstrin homology domain containing A5)
- PPARA (peroxisome proliferator activated receptor alpha)
- PPP1R17 (protein phosphatase 1 regulatory subunit 17)
- RBP4 (retinol binding protein 4)
- RCHY1 (ring finger and CHY zinc finger domain containing 1)
- SAMD8 (sterile alpha motif domain containing 8)
- SERPINE1 (serpin family E member 1)
- SLC27A2 (solute carrier family 27 member 2)
- SMARCA4 (SWI/SNF related BAF chromatin remodeling complex subunit ATPase 4)
- SPTLC2 (serine palmitoyltransferase long chain base subunit 2)
- SPTY2D1 (SPT2 chromatin protein domain containing 1)
- SQLE (squalene epoxidase)
- ST6GALNAC1 (ST6 N-acetylgalactosaminide alpha-2,6-sialyltransferase 1)
- ST6GALNAC5 (ST6 N-acetylgalactosaminide alpha-2,6-sialyltransferase 5)
- STAP1 (signal transducing adaptor family member 1)
- UGGT1 (UDP-glucose glycoprotein glucosyltransferase 1)
